# migratory neural crest

Organism: Danio rerio
Source: FishEnrichr library Phenotype GeneRIF Predicted zscore
Set type: genes predicted for the term from their co-expression with genes already linked to it

Genes (84):
akt2, myo18ab, nr2e1, mmp14b, flncb, col1a1b, fras1, col1a1a, slit3, itgav, vgll4b, myh10, angptl2b, plxnb2a.1, mef2ca, fbn3, col4a6, gsk3ba, cav1, zbtb16a, dusp6, itga8, fn1a, hmcn2, ntn2,
ephb4a, col18a1a, znf503, ptch2, col12a1b, tgfb3, tbx2b, myo1b, lamb1a, frem3, foxc1a, gli2a, plod1a, sox5, sparc, zeb1b, boc, vclb, fzd2, mmp15b, lfng, nr2f1a, tfap2a, sdc2, kdm6ba,
ephb4b, col4a5, lama5, mdka, rock2a, cemip2, cdh2, igf2bp1, jag1b, frem1b, meis1b, sptan1, epha4a, adgra2, sox9a, jam3b, yap1, ppp2r3a, notch3, smad1, creb3l2, zeb2a, macf1a, smyhc1, rab11a,
pdgfra, myo18aa, fgfr2, hapln1a, wnt5b, cxcl12b, gli2b, gli1, itgb1a
